Organism: Gallus gallus
Source: Gene Ontology annotations
Aspect: biological process
Evidence codes: IEA electronic annotation

Genes annotated directly (1):
- TMED10 (transmembrane p24 trafficking protein 10): involved in, IEA

Further genes annotated to more specific terms (16):
ABCG1, ADAM10, BIN1, CLU, EPHA4, GDPD5, GGA3, GSAP, IGF1, INFG, PICALM, RECK, ROCK2, RTN1, SLC2A13, SORL1

GO term: regulation of amyloid-beta formation
Any process that modulates the frequency, rate or extent of amyloid-beta formation.
Identifier: GO:1902003
Synonyms: regulation of beta-amyloid formation
Parent terms: is a regulation of amyloid precursor protein catabolic process
Regulates: regulates amyloid-beta formation
Child terms with annotated genes: positive regulation of amyloid-beta formation (9); negative regulation of amyloid-beta formation (8)
